GO term: phospholipase inhibitor activity
Species: Canis lupus familiaris
Database: Gene Ontology annotations
Description: Binds to and stops, prevents or reduces the activity of a phospholipase, an enzyme that catalyzes of the hydrolysis of a phospholipid.
Identifier: GO:0004859
Parent terms: is a lipase inhibitor activity
Child terms with annotated genes: phospholipase A2 inhibitor activity (1)
Aspect: molecular function
Evidence codes: IBA biological aspect of ancestor; IEA electronic annotation

Genes annotated directly (2):
- APOC1 (apolipoprotein C1): enables, IBA; IEA
- ANGPTL3 (angiopoietin like 3): enables, IBA; IEA

Genes annotated directly: enables, IEA (6):
- A0A8I3P130
- ANXA1 (annexin A1)
- ANXA2 (annexin A2)
- ANXA3 (annexin A3)
- LOC100687983 (annexin A2-like)
- PINLYP (phospholipase A2 inhibitor and LY6/PLAUR domain containing)
